# ZNF670 (zinc finger protein 670)

Organism: Homo sapiens
Source: ChEA3 tissue library, skin
Content: genes co-expressed with the factor in samples of this tissue

Co-expressed genes (300):
NUP35, COX6CP3, MRPL2P1, HMGN2P47, KIF18A, RP11-404K5.1, RP11-852E15.1, CSNK1A1P3, RP11-145A3.4, RP11-8H2.1, ORC5, RP11-307F22.2, CTD-2027I19.2, TARDBPP2, H4C3, H2AZP3, GS1-115M3.4, TAS2R31, CTD-2124B8.2, TSPYL6, RP11-460N20.3, ACP4, PCLAF, RAN, GEMIN8P4,
GAPDHP22, PMS1, CKS1BP7, MND1, SKA3, RP11-453D16.2, RP1-159M24.1, BNIP3P38, RP11-681L4.2, CDKL4, RPS3AP24, SMC4P1, NCAPG, RPL27P12, ASS1P1, RPS20P20, CCT6P4, RP11-282M16.1, RP11-12A20.13, AKR1B1P4, HIGD1AP18, RP11-449I17.9, PRDX3P1, RP11-157L3.10, KIF15,
MAD2L1, PARPBP, SNRPGP17, ZMPSTE24, TAF5, SRSF3, RP3-343K2.4, HMGN2P9, RP11-100G15.10, PLRG1, ABCE1, NPIPA2, COQ3, RP11-577H5.1, H2BC16P, COMMD10, H2AZ1, PCBP2P1, PLK4, OR7E128P, ZNF93, BUB3, AC005255.3, GPN3, S100PBP,
RAD51AP1, SUMO2P14, RP1-232L24.2, DDX10P1, RP11-137D19.1, PPAT, RP11-758G22.2, STMN1, NDC80, CACYBP, HAUS1, HMGN2, ANP32E, RP11-447H19.1, GTF2E1, CYCSP43, STARD3NL, RAD54B, BANF1P2, CTD-2320J21.1, PIMREG, RP11-184B22.2, ORC3, ING3, RP11-737F10.1,
CCNB2, RPL7P60, PPP2R3C, PSMA2, RP11-1H15.1, HSPE1, AP000343.1, NUP107, RPL26P34, RPL35P9, RP11-134F2.7, UBE2V2, EXOSC8, POLE2, DDX6P1, KRT8P39, RP1-223D17.1, RP11-466F5.3, AC013404.1, RP11-474L23.3, NUP37, TAS2R10, CTD-2116N17.1, RP11-719N22.1, STIL,
NPM1, RPL21P13, CHAC2, C9orf85, MCTS2, AC104451.2, TMED6, HSPA13, CSE1L, CYCS, DBF4, RP11-108B14.1, PPIAP1, HMGN2P21, RSL24D1P5, BUB1, BRIX1, GTF2H2C_2, DCPH1, RPL7AP26, LRR1, GMNN, CENPU, ZWILCH, CENPN,
AC213203.1, RP11-299J3.6, ACP1, NRBF2P5, RP11-1085N6.1, POLR3G, FKBP3, NDC1, CDCA7L, RP11-681H10.1, ZNF285BP, RIOK2, AUNIP, SOWAHA, CCT8, UBE2T, RP11-468H14.1, BCCIP, ORC2, PFDN4, RMI1, HMGN2P17, RP11-220H4.6, ZNF69, CPAP,
PMS2P11, PDCD5, ZNF808, AC015922.7, RP11-326C3.4, BARD1, EXOSC9, CCDC73, RPL23AP89, RPSAP73, RP11-201O14.2, SRP9, BCAT1, CNIH1, RP11-144G6.13, RP4-559A3.7, AC011043.1, RPL23AP4, HMGB1, HNRNPC, FAM120A2P, TMSB10P2, CTD-2349P21.1, RP11-927P21.9, RPF1,
RP11-831F12.4, CNBP, DPY30, RP11-26J3.4, CTD-2015B23.2, CKS2, GEMIN5, LTV1, RAD51, RP4-545C24.5, HMMR, ZNF836, CTD-2312P21.1, EEF1E1, AC073465.3, OSGEPL1, AC007919.19, KIF23, TPRKB, SEMA3A, DPH3, CALM2, ASF1A, CDCA2, DLGAP5,
NEDD1, MRM2, RPL21P10, RPL9P16, CAPZA2, LDHB, RP4-785J1.1, CTD-2021A8.2, SRSF7, DIMT1, RP11-79P5.3, BZW1, CCDC138, CHCHD3, GNL3L, RP11-565J7.1, FAM111A, DSCC1, RPP30, PPIL4, CXXC1P1, PRMT5P1, ANKRD40, RPS11P1, PSMC1P1,
RP1-66C13.1, HSBP1P1, PTMAP3, ZNF256, NPM1P31, TIMM17BP1, RP11-50D9.4, GINS4, ERCC6L, ZNF484, CCT5, TAF9BP2, NUP43, FANCD2, MCMBP, SNRPG, HELLS, PSIP1, RPL23AP34, TRMT11, SLF1, TUBBP2, MTFR2, GAPDHP40, SNRNP40,
UBA3, NAP1L1, ENPP7P8, CENPE, RP11-686G8.1, RP11-175E9.2, RP11-136G2.1, GLRX3, C11orf58, DEPDC1B, RFC4, HAT1, MTATP6P21, POLR2D, ZNF714, UTP4, SMS, ECT2, RP11-249L21.4, EIF4A1P9, PPIL1, KIF20B, SNRPCP2, MRPS10P1, CDC6
